GO0007213 g protein coupled acetylcholine receptor signaling pathway
Mus musculus, miEAA, miRWalk GO mature

microRNAs (2):
mmu-miR-30e-5p, mmu-miR-34b-5p
